cataract - microcornea syndrome
Homo sapiens, GenCC gene-disease validity submissions

Identifier: MONDO:0015300

Genes (8):
- CRYBB1 (crystallin beta B1): supportive (autosomal dominant, Orphanet) PMID:16110300 PMID:21972112
- CRYGD (crystallin gamma D): supportive (autosomal dominant, Orphanet) PMID:17724170
- GJA8 (gap junction protein alpha 8): supportive (autosomal dominant, Orphanet) PMID:17724170 PMID:20806042
- MAF (MAF bZIP transcription factor): supportive (autosomal dominant, Orphanet) PMID:17982426
- CRYBA4 (crystallin beta A4): supportive (autosomal dominant, Orphanet) PMID:20577656
- CRYBB2 (crystallin beta B2): supportive (autosomal dominant, Orphanet) PMID:21402992
- CRYAA (crystallin alpha A): supportive (autosomal dominant, Orphanet) PMID:17724170 PMID:21612679
- CRYGC (crystallin gamma C): supportive (autosomal dominant, Orphanet) PMID:19204787 PMID:22876111
